PSMD11 (Homo sapiens): relations recorded in curated interaction databases

PSMD11 interacts with A1BG (BIND) [PMID 16141075]; ABRAXAS2 (IntAct) [PMID 19214193]; ACACA (BioGRID) [PMID 35831314]; ADRM1 (IntAct/BioGRID/HPRD) [PMID 16990800, 22863883, 24811749, 26186194, 26344197, 27114451 and 3 more]; AHCY (IntAct/BioGRID) [PMID 28877994, 35831314]; AIMP1 (BioGRID) [PMID 35831314]; AIMP2 (BioGRID) [PMID 31792442, 35546148]; AKIRIN2 (BioGRID) [PMID 34711951]; ANKZF1 (BioGRID) [PMID 35271311]; APP (BioGRID) [PMID 21832049]; AR (BioGRID) [PMID 32814769]; ASAH1 (BioGRID) [PMID 35831314]; ASB11 (BioGRID) [PMID 24337577]; ASF1B (BioGRID) [PMID 35831314]; ATG7 (BioGRID) [PMID 35831314]; ATG9A (IntAct/BioGRID) [PMID 28514442]; ATP1A1 (BioGRID) [PMID 35681168]; ATXN3 (BioGRID) [PMID 30455355]; BABAM1 (IntAct) [PMID 19214193]; BAG1 (BioGRID) [PMID 33961781]; BAP1 (IntAct/BioGRID) [PMID 27705803, 35446349]; BCAR1 (IntAct) [PMID 28007913]; BCL2L1 (BioGRID) [PMID 27684187]; BIRC3 (BioGRID) [PMID 30948266]; BMAL1 (BioGRID) [PMID 29871923].
PSMD11 interacts with BRCA1 (BioGRID) [PMID 26831064]; BRD7 (IntAct/BioGRID/HPRD) [PMID 16169070]; CAD (BioGRID) [PMID 35831314]; CALM1 (BioGRID) [PMID 35271311]; CALM2 (BioGRID) [PMID 35271311]; CALM3 (BioGRID) [PMID 35271311]; CCAR2 (BioGRID) [PMID 35831314]; CCDC74A (BioGRID) [PMID 33961781]; CCDC74B (IntAct/BioGRID) [PMID 26186194, 28514442, 33961781]; CCDC90B (IntAct/BioGRID/HPRD) [PMID 16169070]; CCDC92 (IntAct/BioGRID) [PMID 26186194, 28514442, 33961781]; CCSER2 (IntAct/BioGRID/HPRD) [PMID 16169070]; CDC42 (BioGRID) [PMID 31478661]; CDC5L (IntAct/BioGRID) [PMID 20467437]; CDK2 (BioGRID) [PMID 21319273]; CENPH (BioGRID) [PMID 33961781]; CEP63 (IntAct) [PMID 35709258]; CFTR (IntAct/BioGRID) [PMID 17110338, 26618866, 36012204]; CHMP4C (BioGRID) [PMID 31586073]; CLEC16A (BioGRID) [PMID 36538041]; COPS2 (IntAct/BioGRID) [PMID 19214193, 32296183]; COPS3 (IntAct/BioGRID) [PMID 19214193, 26344197]; COPS4 (IntAct) [PMID 19214193]; COPS5 (IntAct) [PMID 19214193]; COPS6 (IntAct/BioGRID/HPRD) [PMID 16169070, 19214193].
PSMD11 interacts with COPS7A (IntAct) [PMID 19214193]; COPS8 (IntAct) [PMID 19214193]; COX5A (BioGRID) [PMID 26344197]; CPOX (BioGRID) [PMID 35831314]; CRMP1 (IntAct/BioGRID/HPRD) [PMID 16169070]; CRY1 (BioGRID) [PMID 25756610]; CRY2 (BioGRID) [PMID 25756610]; CSDE1 (BioGRID) [PMID 35831314]; CTTN (IntAct) [PMID 28877994]; CUL7 (BioGRID) [PMID 24711643]; CXCR2 (IntAct) [PMID 21876773]; CYLD (BioGRID) [PMID 27591049, 31067453]; DCAF11 (BioGRID) [PMID 37689310]; DCLRE1B (HPRD) [PMID 16990800]; DCTN1 (BioGRID) [PMID 26344197]; DDB1 (IntAct) [PMID 19214193]; DDI1 (BioGRID) [PMID 27114451]; DDI2 (BioGRID) [PMID 27114451]; DDRGK1 (BioGRID) [PMID 32807901]; DERL1 (BioGRID) [PMID 28137758]; DESI1 (BioGRID) [PMID 29666234]; DHRS9 (HPRD) [PMID 16990800]; DHX15 (BioGRID) [PMID 35831314]; DISC1 (IntAct) [PMID 31413325]; DLD (IntAct/BioGRID) [PMID 29128334].
PSMD11 interacts with DNAJA1 (BioGRID) [PMID 26344197]; DNAJA2 (BioGRID) [PMID 26344197]; DNAJA4 (BioGRID) [PMID 26344197]; DUSP4 (IntAct/BioGRID) [PMID 28675297, 31980649]; DVL2 (BioGRID) [PMID 31340145]; DYNC1H1 (BioGRID) [PMID 35831314]; DYNLL1 (BioGRID) [PMID 35831314]; ECPAS (IntAct/BioGRID) [PMID 22863883, 24811749, 35271311]; EEF1A1 (IntAct/BioGRID/HPRD) [PMID 16169070]; EEF1G (IntAct/BioGRID/HPRD) [PMID 16169070]; EGLN3 (BioGRID) [PMID 26972000]; EIF4A1 (BioGRID) [PMID 35831314]; EIF4E (BioGRID) [PMID 35831314]; EIF4G1 (BioGRID) [PMID 35831314]; EIF4G3 (BioGRID) [PMID 35831314]; ELOB (BioGRID) [PMID 35831314]; ELOC (BioGRID/HPRD) [PMID 16990800, 35831314]; ELP1 (BioGRID) [PMID 26344197]; ESR2 (IntAct/BioGRID) [PMID 25604459, 29509190]; FAN1 (IntAct/BioGRID) [PMID 26496610]; FBXO25 (BioGRID) [PMID 20473970]; FBXW7 (BioGRID) [PMID 36159747]; FGD5 (BioGRID) [PMID 33762435]; FGF11 (BioGRID) [PMID 28027390]; FKBP8 (BioGRID) [PMID 17573772].
PSMD11 interacts with FMR1 (IntAct) [PMID 31413325]; FN1 (IntAct/BioGRID) [PMID 19738201]; FNDC3A (BioGRID) [PMID 32963011]; FZR1 (BioGRID) [PMID 33306668]; GAPDH (IntAct/BioGRID/HPRD) [PMID 16169070, 35831314]; GAPVD1 (BioGRID) [PMID 35831314]; GDF9 (IntAct/BioGRID/HPRD) [PMID 16169070]; GLUL (BioGRID) [PMID 35831314]; GOPC (BioGRID) [PMID 35831314]; GRB2 (BioGRID) [PMID 19380743]; GRK5 (BioGRID) [PMID 22952844]; GSPT1 (BioGRID) [PMID 35831314]; GSTM3 (BioGRID) [PMID 35831314]; HAP1 (IntAct/BioGRID/HPRD) [PMID 16169070]; HAPSTR1 (BioGRID) [PMID 35776542]; HDAC1 (BioGRID) [PMID 35831314]; HDAC5 (BioGRID) [PMID 21081666]; HERC2 (BioGRID) [PMID 25476789]; HEXIM1 (BioGRID) [PMID 29845934]; HMGN5 (BioGRID) [PMID 35271311]; HNRNPA3 (BioGRID) [PMID 35831314]; HNRNPF (BioGRID) [PMID 35831314]; HNRNPH1 (BioGRID) [PMID 26760575]; HNRNPM (BioGRID) [PMID 35831314]; HSD17B10 (IntAct/BioGRID) [PMID 29128334].
PSMD11 interacts with HSP90AB1 (BioGRID) [PMID 35831314]; HSPA1A (BioGRID) [PMID 32687490, 35831314]; HSPA1B (BioGRID) [PMID 32687490, 35831314]; HSPA5 (BioGRID) [PMID 35831314]; HSPA7 (BioGRID) [PMID 32687490, 35831314]; HSPA8 (BioGRID) [PMID 27684187, 32687490, 35831314]; HSPA9 (BioGRID) [PMID 35831314]; HSPH1 (BioGRID) [PMID 35831314]; HUWE1 (IntAct/BioGRID) [PMID 19214193, 25147182]; IGSF21 (IntAct/BioGRID) [PMID 16169070]; IMPDH2 (BioGRID) [PMID 35831314]; INSIG2 (BioGRID) [PMID 19815544]; IPO5 (BioGRID) [PMID 35831314]; IRF9 (HPRD) [PMID 16169070]; ISG15 (BioGRID) [PMID 34599178]; JUN (IntAct) [PMID 25609649]; KBTBD4 (BioGRID) [PMID 33417871]; KCMF1 (BioGRID) [PMID 22863883]; KDELR1 (IntAct/BioGRID) [PMID 28514442]; KIF5B (BioGRID) [PMID 35831314]; KLC1 (BioGRID) [PMID 35831314]; KLF16 (IntAct/BioGRID) [PMID 35140242]; KLF8 (IntAct/BioGRID) [PMID 35140242]; L1TD1 (IntAct) [PMID 25702638]; L3MBTL1 (IntAct/BioGRID) [PMID 27705803].
PSMD11 interacts with LARP1 (BioGRID) [PMID 35831314]; LARP7 (BioGRID) [PMID 29845934]; LMBR1L (BioGRID) [PMID 31073040]; LRIF1 (BioGRID/HPRD) [PMID 16169070]; LRPPRC (BioGRID) [PMID 35831314]; LRRK2 (IntAct/BioGRID) [PMID 21983832, 31046837]; MAF (BioGRID) [PMID 32842143]; MAP1B (BioGRID) [PMID 35777956]; MAP4 (BioGRID) [PMID 35831314]; MAPK6 (IntAct/BioGRID) [PMID 26972000]; MAPT (IntAct) [PMID 26269332, 32812023, 35063084]; MCFD2 (BioGRID) [PMID 26344197]; MED31 (IntAct/BioGRID/HPRD) [PMID 16169070]; MEPCE (BioGRID) [PMID 29845934]; MFN2 (BioGRID) [PMID 32877691]; MID2 (BioGRID) [PMID 26748699]; MOB3C (BioGRID) [PMID 37536630]; MSH6 (HPRD) [PMID 16990800]; MTCH1 (BioGRID) [PMID 26344197]; MTM1 (BioGRID) [PMID 28675297]; MTSS1 (BioGRID) [PMID 35122005]; MYC (BioGRID) [PMID 29467282]; MYH14 (BioGRID) [PMID 35831314]; MYH9 (BioGRID) [PMID 35831314]; NABP2 (BioGRID) [PMID 33961781].
PSMD11 interacts with NALCN (IntAct/BioGRID) [PMID 28514442]; NAP1L1 (HPRD) [PMID 16990800]; NAPA (IntAct/BioGRID) [PMID 28877994, 35831314]; NAPG (IntAct) [PMID 28877994]; NCAPH (BioGRID) [PMID 35271311]; NELFE (BioGRID) [PMID 35831314]; NFKB1 (BioGRID) [PMID 35831314]; NFKB2 (BioGRID/HPRD) [PMID 12185077]; NFX1 (BioGRID) [PMID 31059266]; NINL (BioGRID) [PMID 26485645]; NLRP9 (BioGRID) [PMID 26344197]; NOS2 (BioGRID) [PMID 23438482]; NRBP1 (BioGRID) [PMID 35831314]; NTRK1 (BioGRID) [PMID 25921289]; OBSL1 (BioGRID) [PMID 31343991]; ODF1 (IntAct/BioGRID) [PMID 28514442]; OR6T1 (BioGRID) [PMID 33961781]; OTUB1 (BioGRID) [PMID 35831314]; P2RY6 (IntAct/BioGRID) [PMID 30833792]; PAAF1 (IntAct/BioGRID) [PMID 17353931, 19214193, 35271311, 35831314]; PBK (BioGRID) [PMID 35831314]; PDLIM5 (BioGRID) [PMID 35831314]; PELO (HPRD) [PMID 16990800]; PHGDH (IntAct) [PMID 28877994]; PINK1 (BioGRID) [PMID 33961781].
PSMD11 interacts with PLEKHA4 (BioGRID) [PMID 31091453]; PLEKHA7 (IntAct) [PMID 28877994]; PLS3 (BioGRID) [PMID 35831314]; POLE (BioGRID) [PMID 26344197]; PPARG (BioGRID) [PMID 30699358]; PPFIA1 (BioGRID) [PMID 35831314]; PPP1CB (BioGRID) [PMID 35831314]; PPP1R15A (IntAct) [PMID 29109149]; PPP2CA (BioGRID) [PMID 35831314]; PPP2CB (BioGRID) [PMID 35831314]; PPP2R1A (BioGRID) [PMID 35831314]; PPP2R2A (BioGRID) [PMID 35831314]; PRIM2 (BioGRID) [PMID 35831314]; PRKAA1 (BioGRID) [PMID 19616115]; PRKAA2 (BioGRID) [PMID 19616115]; PRKAB2 (IntAct/BioGRID) [PMID 19616115, 32296183]; PRKACA (BioGRID) [PMID 26669444]; PRKAR2A (BioGRID) [PMID 35831314]; PRKN (BioGRID) [PMID 23503661, 35256949, 35509820]; PRMT1 (BioGRID) [PMID 34728620]; PRMT5 (BioGRID) [PMID 35831314]; PRMT6 (IntAct/BioGRID) [PMID 23455924]; PRNP (BioGRID) [PMID 36543142]; PSMA1 (IntAct/BioGRID) [PMID 22939629, 26344197, 29636472, 30254168, 30479383, 35271311 and 1 more]; PSMA2 (IntAct/BioGRID/HPRD) [PMID 16990800, 19193609, 22939629, 24121268, 29636472, 30479383 and 3 more].
PSMD11 interacts with PSMA3 (IntAct/BioGRID/HPRD) [PMID 16990800, 22939629, 26344197, 29636472, 30479383, 35831314]; PSMA4 (IntAct/BioGRID) [PMID 22939629, 28292943, 29636472, 30479383, 35271311, 35831314]; PSMA5 (IntAct/BioGRID/HPRD) [PMID 16990800, 22939629, 26344197, 29636472, 30479383, 35271311 and 1 more]; PSMA6 (IntAct/BioGRID/HPRD) [PMID 16990800, 22939629, 26344197, 29636472, 30479383, 35271311 and 1 more]; PSMA7 (IntAct/BioGRID/HPRD) [PMID 16990800, 19214193, 22939629, 26344197, 29636472, 30479383 and 2 more]; PSMB1 (IntAct/BioGRID/HPRD) [PMID 16990800, 22939629, 26344197, 28514442, 29636472, 30479383 and 2 more]; PSMB2 (IntAct/BioGRID) [PMID 22939629, 26344197, 28514442, 29636472, 30479383, 33961781 and 2 more]; PSMB3 (IntAct/BioGRID) [PMID 22939629, 26344197, 28514442, 29636472, 30479383, 33961781 and 2 more]; PSMB4 (IntAct/BioGRID) [PMID 22939629, 26186194, 26344197, 28514442, 29636472, 30479383 and 2 more]; PSMB5 (IntAct/BioGRID) [PMID 22939629, 26344197, 29636472, 30479383, 35271311, 35831314]; PSMB6 (IntAct/BioGRID) [PMID 26344197, 29636472, 30479383, 35271311, 35831314]; PSMB7 (IntAct/BioGRID/HPRD) [PMID 16990800, 22939629, 26186194, 26344197, 28514442, 29636472 and 4 more]; PSMB8 (BioGRID) [PMID 26344197, 35831314]; PSMB9 (IntAct/BioGRID) [PMID 26186194, 28514442, 33961781]; PSMC1 (IntAct/BioGRID/HPRD) [PMID 16990800, 19214193, 22863883, 22939629, 24811749, 26344197 and 5 more]; PSMC2 (IntAct/BioGRID/HPRD) [PMID 16990800, 19214193, 22863883, 22939629, 24811749, 26344197 and 4 more]; PSMC3 (IntAct/BioGRID/HPRD) [PMID 16990800, 19214193, 22939629, 24811749, 26186194, 26344197 and 5 more]; PSMC4 (IntAct/BioGRID/HPRD) [PMID 16990800, 17353931, 19214193, 22863883, 22939629, 24811749 and 7 more]; PSMC5 (IntAct/BioGRID/HPRD) [PMID 16990800, 19214193, 19490896, 22863883, 22939629, 24811749 and 8 more]; PSMC6 (IntAct/BioGRID/HPRD) [PMID 16990800, 22863883, 22939629, 24811749, 26344197, 29636472 and 3 more]; PSMD1 (IntAct/BioGRID) [PMID 19214193, 22863883, 22939629, 26344197, 27342858, 29636472 and 3 more]; PSMD10 (IntAct/BioGRID) [PMID 17353931, 19214193, 19490896, 22939629, 26344197, 33961781 and 2 more]; PSMD12 (IntAct/BioGRID/HPRD) [PMID 16990800, 19214193, 22863883, 22939629, 24811749, 26344197 and 8 more]; PSMD13 (IntAct/BioGRID/HPRD) [PMID 16990800, 17353931, 22863883, 22939629, 24811749, 26344197 and 6 more]; PSMD14 (IntAct/BioGRID) [PMID 17323924, 19214193, 19615732, 22863883, 22939629, 24811749 and 11 more].
PSMD11 interacts with PSMD2 (IntAct/BioGRID/HPRD) [PMID 16990800, 19214193, 22939629, 26344197, 27342858, 29581427 and 5 more]; PSMD3 (IntAct/BioGRID) [PMID 19214193, 22863883, 22939629, 24811749, 26344197, 27342858 and 5 more]; PSMD4 (IntAct/BioGRID/HPRD) [PMID 16990800, 22939629, 24121268, 24811749, 26344197, 27114451 and 6 more]; PSMD5 (IntAct/BioGRID) [PMID 19214193, 26344197, 28514442, 33961781, 35831314]; PSMD6 (IntAct/BioGRID/HPRD) [PMID 16990800, 17353931, 19214193, 22863883, 22939629, 24811749 and 7 more]; PSMD7 (IntAct/BioGRID) [PMID 19214193, 19615732, 22863883, 22939629, 24811749, 26186194 and 7 more]; PSMD8 (IntAct/BioGRID) [PMID 22863883, 22939629, 24811749, 26344197, 27342858, 29636472 and 2 more]; PSMD9 (BioGRID) [PMID 26344197, 33961781, 35831314]; PSME1 (BioGRID) [PMID 35831314]; PSME2 (BioGRID) [PMID 35831314]; PSME3 (IntAct/BioGRID) [PMID 22939629, 24811749]; PSME4 (BioGRID) [PMID 35271311]; PSMG1 (BioGRID) [PMID 35271311]; PTCH1 (BioGRID) [PMID 26885983]; PTGES3 (BioGRID) [PMID 28292943]; PTN (IntAct/BioGRID/HPRD) [PMID 16169070]; PTPN2 (BioGRID) [PMID 28675297]; PTPN6 (IntAct/BioGRID) [PMID 28330616]; PTPRK (IntAct/BioGRID/HPRD) [PMID 16169070]; PTPRM (BioGRID) [PMID 28675297]; PTPRO (BioGRID) [PMID 28675297]; PURA (BioGRID) [PMID 35831314]; PUS1 (BioGRID) [PMID 22939629]; RAB1A (BioGRID) [PMID 35831314]; RAD23A (BioGRID/HPRD) [PMID 16990800, 19013454].
PSMD11 interacts with RAD23B (BioGRID/HPRD) [PMID 16990800, 27114451]; RBM48 (IntAct/BioGRID/HPRD) [PMID 16169070]; RC3H1 (BioGRID) [PMID 26170170]; RCL1 (HPRD) [PMID 16990800]; RDX (BioGRID) [PMID 35831314]; RECQL4 (BioGRID) [PMID 29229926]; RIF1 (IntAct) [PMID 16169070]; RITA1 (BioGRID) [PMID 35701858]; RMC1 (IntAct/BioGRID) [PMID 33144569]; RNF11 (BioGRID) [PMID 23751493]; RNF168 (IntAct/BioGRID) [PMID 26496610]; RNF20 (IntAct) [PMID 19214193]; RNH1 (BioGRID) [PMID 35831314]; RPN1 (IntAct) [PMID 24811749, 28877994]; RPN2 (IntAct) [PMID 24811749]; RPRD1B (IntAct) [PMID 28877994]; RPS15A (BioGRID) [PMID 22863883]; RPS21 (BioGRID) [PMID 22863883]; RPS27A (BioGRID) [PMID 35271311]; RPS8 (BioGRID) [PMID 22863883]; RPSA (IntAct) [PMID 28877994]; RRBP1 (IntAct) [PMID 28877994]; RSPRY1 (IntAct) [PMID 28877994]; RUNX1T1 (IntAct) [PMID 17353931]; S100A2 (BioGRID) [PMID 35831314].
PSMD11 interacts with SAFB (IntAct) [PMID 28877994]; SAP130 (BioGRID) [PMID 35831314]; SDC4 (IntAct) [PMID 28877994]; SEC13 (IntAct) [PMID 28877994]; SEC23A (IntAct) [PMID 28877994]; SEC23B (IntAct) [PMID 28877994]; SEC24C (IntAct) [PMID 28877994]; SEH1L (IntAct) [PMID 28877994]; SEM1 (IntAct/BioGRID) [PMID 15610744, 16239144, 18775730, 24515614, 24811749, 27342858 and 3 more]; SEMA7A (IntAct) [PMID 28877994]; SEPHS1 (IntAct) [PMID 28877994]; SEPTIN2 (IntAct) [PMID 28877994]; SEPTIN7 (IntAct) [PMID 28877994]; SERF2 (HPRD) [PMID 16990800]; SERPINH1 (IntAct) [PMID 28877994]; SET (IntAct) [PMID 28877994]; SETD1A (IntAct) [PMID 28877994]; SETDB1 (IntAct/BioGRID/HPRD) [PMID 16169070]; SF1 (IntAct) [PMID 28877994]; SFPQ (IntAct) [PMID 28877994]; SGF29 (IntAct) [PMID 28877994]; SGTA (IntAct) [PMID 28877994]; SH3GL1 (IntAct) [PMID 28877994]; SH3KBP1 (IntAct) [PMID 28877994]; SHKBP1 (IntAct) [PMID 28877994].
PSMD11 interacts with SIPA1L3 (IntAct) [PMID 28877994]; SLBP (IntAct) [PMID 28877994]; SLC16A11 (IntAct) [PMID 28666119]; SLC17A2 (IntAct/BioGRID) [PMID 28514442]; SLC4A1AP (BioGRID) [PMID 35831314]; SLCO2B1 (HPRD) [PMID 16169070]; SLCO6A1 (IntAct/BioGRID) [PMID 28514442]; SLFN11 (BioGRID) [PMID 33536335]; SLX1A (IntAct/BioGRID) [PMID 19596235]; SLX1B (IntAct/BioGRID) [PMID 19596235]; SMAD1 (IntAct/BioGRID/HPRD) [PMID 15231748]; SMAD2 (IntAct/BioGRID/HPRD) [PMID 15231748]; SMAD3 (IntAct/BioGRID/HPRD) [PMID 15231748]; SMAD4 (IntAct/BioGRID/HPRD) [PMID 15231748]; SMAD5 (IntAct/BioGRID/HPRD) [PMID 15231748]; SMN1 (IntAct) [PMID 28877994]; SMN2 (IntAct) [PMID 28877994]; SMTN (IntAct) [PMID 28877994]; SNRNP200 (IntAct) [PMID 24811749]; SNRNP70 (IntAct) [PMID 28877994]; SNRPD2 (BioGRID) [PMID 35831314]; SNU13 (BioGRID) [PMID 26344197]; SNW1 (IntAct/BioGRID) [PMID 20467437, 28877994]; SNX9 (IntAct) [PMID 28877994]; SOD1 (IntAct/BioGRID) [PMID 29128334].
PSMD11 interacts with SORBS1 (IntAct) [PMID 28877994]; SORBS2 (IntAct) [PMID 28877994]; SOX2 (BioGRID) [PMID 34732716]; SPINT1 (IntAct) [PMID 28877994]; SPOP (BioGRID) [PMID 32905556]; SPTAN1 (IntAct) [PMID 28877994]; SPTBN1 (IntAct/BioGRID) [PMID 28877994, 35831314]; SQSTM1 (IntAct) [PMID 28877994]; SRC (IntAct) [PMID 28877994]; SRRM2 (IntAct) [PMID 28877994]; SRRT (IntAct) [PMID 28877994]; SSR1 (IntAct) [PMID 28877994]; STIP1 (BioGRID) [PMID 33239621]; STK26 (BioGRID) [PMID 35831314]; STOML2 (IntAct) [PMID 28877994]; STON2 (IntAct) [PMID 28877994]; SUCO (IntAct/BioGRID) [PMID 26496610]; SUMO2 (IntAct) [PMID 16169070]; TAF1 (BIND) [PMID 12808131]; TBX5 (BioGRID) [PMID 35182466]; TGFBR2 (BioGRID) [PMID 28443643]; TGM2 (BioGRID) [PMID 35831314]; TIPARP (BioGRID) [PMID 35439318]; TLE1 (IntAct/BioGRID/HPRD) [PMID 16169070]; TMC7 (IntAct/BioGRID) [PMID 28514442].
PSMD11 interacts with TMEM31 (BioGRID) [PMID 33961781]; TNIP2 (BioGRID) [PMID 27609421]; TOLLIP (BioGRID) [PMID 33545068]; TP53 (IntAct/BioGRID/HPRD) [PMID 16169070]; TRAF6 (IntAct) [PMID 14743216]; TRIM67 (BioGRID) [PMID 36215168]; TUBB2A (IntAct/BioGRID) [PMID 16169070]; UBA52 (BioGRID) [PMID 35271311]; UBB (IntAct/BioGRID) [PMID 30479383, 35271311]; UBC (BioGRID) [PMID 16196087, 28190767, 33141564, 35271311]; UBE2M (BioGRID) [PMID 28581483]; UBE2Q1 (BioGRID) [PMID 35831314]; UBE3A (BioGRID) [PMID 22645313, 29426014, 30257870]; UBE3C (BioGRID) [PMID 35271311]; UBLCP1 (IntAct/BioGRID) [PMID 27880917, 28539385]; UBQLN1 (BioGRID) [PMID 27114451]; UBQLN2 (IntAct/BioGRID) [PMID 24811749, 27114451, 30442662]; UBQLN4 (BioGRID) [PMID 29666234]; UCHL5 (IntAct/BioGRID) [PMID 18922472, 19490896, 19615732, 22863883, 26186194, 28514442 and 3 more]; UFL1 (BioGRID) [PMID 32807901]; UNC119 (IntAct/BioGRID/HPRD) [PMID 16169070]; USP14 (IntAct/BioGRID) [PMID 19615732, 26344197, 30425250, 31740976, 31901637, 35271311]; USP15 (IntAct/BioGRID) [PMID 19615732]; USP20 (IntAct/BioGRID) [PMID 19615732]; USP4 (BioGRID) [PMID 23022198].
PSMD11 interacts with USP9Y (IntAct) [PMID 19214193]; VCAM1 (IntAct/BioGRID) [PMID 19738201, 22623428]; VCP (BioGRID) [PMID 35831314]; VIRMA (BioGRID) [PMID 29507755]; VPS33B (BioGRID) [PMID 29778605]; VTA1 (BioGRID) [PMID 35831314]; WDR5 (BioGRID) [PMID 33022573]; WIPI2 (BioGRID) [PMID 30340022]; YWHAQ (BioGRID) [PMID 35831314]; ZBTB16 (IntAct/BioGRID/HPRD) [PMID 16169070]; ZFAND2A (BioGRID) [PMID 33961781]; ZFAND2B (BioGRID) [PMID 33961781]; ZFYVE27 (IntAct/BioGRID) [PMID 28514442]; ZHX1 (IntAct/BioGRID) [PMID 16169070]; ZNF598 (BioGRID) [PMID 28685749]; ZRANB1 (BioGRID) [PMID 35944360].
PSMD11 is in a complex with ADRM1 (IntAct) [PMID 14681455, 19489727, 29636472]; PSMA1 (IntAct/CORUM) [PMID 11676531, 14681455, 19489727, 29636472]; PSMA2 (IntAct/CORUM) [PMID 11676531, 14681455, 19489727, 29636472]; PSMA3 (IntAct/CORUM) [PMID 11676531, 14681455, 19489727, 29636472]; PSMA4 (IntAct/CORUM) [PMID 11676531, 14681455, 19489727, 29636472]; PSMA5 (IntAct/CORUM) [PMID 11676531, 14681455, 19489727, 29636472]; PSMA6 (IntAct/CORUM) [PMID 11676531, 14681455, 19489727, 29636472]; PSMA7 (IntAct/CORUM) [PMID 11676531, 14681455, 19489727, 29636472]; PSMB1 (IntAct/CORUM) [PMID 11676531, 14681455, 19489727, 29636472]; PSMB2 (IntAct/CORUM) [PMID 11676531, 14681455, 19489727, 29636472]; PSMB3 (IntAct/CORUM) [PMID 11676531, 14681455, 19489727, 29636472]; PSMB4 (IntAct/CORUM) [PMID 11676531, 14681455, 19489727, 29636472]; PSMB5 (IntAct/CORUM) [PMID 11676531, 14681455, 19489727, 29636472]; PSMB6 (IntAct/CORUM) [PMID 11676531, 14681455, 19489727, 29636472]; PSMB7 (IntAct/CORUM) [PMID 11676531, 14681455, 19489727, 29636472]; PSMC1 (IntAct/CORUM) [PMID 9148964, 11676531, 14681455, 19489727, 29636472]; PSMC2 (IntAct/CORUM) [PMID 9148964, 11676531, 14681455, 19489727, 29636472]; PSMC3 (IntAct/CORUM) [PMID 9148964, 11676531, 14681455, 19489727, 29636472]; PSMC4 (IntAct/CORUM) [PMID 9148964, 11676531, 14681455, 19489727, 29636472]; PSMC5 (IntAct/CORUM) [PMID 9148964, 11676531, 14681455, 19489727, 29636472]; PSMC6 (IntAct/CORUM) [PMID 9148964, 11676531, 14681455, 19489727, 29636472]; PSMD1 (IntAct/CORUM) [PMID 9148964, 11676531, 14681455, 19489727, 29636472]; PSMD10 (CORUM) [PMID 9148964, 11676531]; PSMD12 (IntAct/CORUM) [PMID 9148964, 11676531, 14681455, 19489727, 29636472]; PSMD13 (IntAct/CORUM) [PMID 9148964, 11676531, 14681455, 19489727, 29636472].
PSMD11 is in a complex with PSMD14 (IntAct/CORUM) [PMID 9148964, 11676531, 14681455, 19489727, 29636472]; PSMD2 (IntAct/CORUM) [PMID 9148964, 11676531, 14681455, 19489727, 29636472]; PSMD3 (IntAct/CORUM) [PMID 9148964, 11676531, 14681455, 19489727, 29636472]; PSMD4 (IntAct/CORUM) [PMID 9148964, 11676531, 14681455, 19489727, 29636472]; PSMD5 (CORUM) [PMID 9148964, 11676531]; PSMD6 (IntAct/CORUM) [PMID 9148964, 11676531, 14681455, 19489727, 29636472]; PSMD7 (IntAct/CORUM) [PMID 9148964, 11676531, 14681455, 19489727, 29636472]; PSMD8 (IntAct/CORUM) [PMID 9148964, 11676531, 14681455, 19489727, 29636472]; PSMD9 (CORUM) [PMID 9148964, 11676531]; PSME1 (CORUM) [PMID 11676531]; PSME2 (CORUM) [PMID 11676531]; SEM1 (IntAct) [PMID 14681455, 19489727, 29636472].